Gene set: PMC2707780__F1
Species: Homo sapiens
Database: Harmonizome dataset PFOCR Pathway Figure Associations 2023
Description: Model of the role of MAPK cascades in cardiomyocyte hypertrophy (Pathway Figure Optical Character Recognition, )
Study: PMC2707780
Link: https://pfocr.wikipathways.org/figures/PMC2707780__F1.html
Set type: pathway

Genes (7):
BRAF, ELK1, FGF1, GATA4, GRB2, MTOR, TSC2
